Disease: overnutrition
Species: Drosophila melanogaster
Database: Alliance of Genome Resources disease annotations
Description: A nutrition disease that is characterized by an excess of a nutritional element, such as a vitamin, mineral, carbohydrate, protein, fat, or general energy content.
Identifier: DOID:654
Synonyms: hypernutrition
Parent terms: is a nutrition disease
Child terms with annotated genes: obesity (365)
Further genes annotated only to more specific terms: 364
Evidence codes: IEA electronic annotation

Associated genes (1):
- Nos (Nitric oxide synthase): marker via orthology, IEA based on Nos3 (Rno)
